adult antennal nerve
Drosophila melanogaster, Alliance of Genome Resources curated wild-type expression

Nerve that carries axons associated with the antenna and upper head capsule to the brain (It et al., 2014). It enters the brain at the level of the dorsal subesophageal zone (Eichler et al., 2024). Near the brain it consists of about 1700-1800 axons (Stocker, 1979; Stocker and Gendre, 1988). Approximately 1100-1200 of these are sensory fibers from the third antennal segment, mainly axons from olfactory receptor neurons that project to the antennal lobe ventrally, at its antero-ventral corner (Stocker, 1979; Stocker and Gendre, 1988; Kamikouchi et al., 2006). The remaining 500-600 fibers stem mainly from Johnston's organ neurons and mechanosensory sensilla of the anterior head capsule, which target neuropil domains outside of the antennal lobe, including the antennal mechanosensory and motor center (Stocker, 1979; Kamikouchi et al., 2006). A few fibers from this nerve project to the gnathal ganglion and the ventrolateral protocerebrum (Ito et al., 2014).

Identifier: FBbt:00003980
Synonyms: AN; AntNv
Parent terms: is a antennal nerve; part of adult head; part of adult peripheral nervous system

Genes expressed here (10):
- Sh (Shaker): (adult stage, immunohistochemistry) PMID:12354297; (adult stage, immunohistochemistry) PMID:20010822
- e (ebony): (adult stage, immunohistochemistry) PMID:19715698
- Galphao (G protein alpha subunit o): (adult stage, immunohistochemistry) PMID:2108229
- yin (yin): (adult stage, western) PMID:9730971
- NaCP60E (Na channel protein 60E): (adult stage, immunohistochemistry) PMID:12488978
- yuri (yuri gagarin): (adult stage, in situ reporter) PMID:17299758
- trp (transient receptor potential): (pharate adult stage P11, immunohistochemistry) PMID:10366618
- qvr (quiver): (adult stage, immunohistochemistry) PMID:20010822; (adult stage, in situ reporter) PMID:20010822
- ChAT (Choline acetyltransferase): (adult stage, immunohistochemistry) PMID:11920702
- Galphas (G protein alpha subunit s): (adult stage, immunohistochemistry) PMID:2108229
